Organism: Drosophila melanogaster
Source: FlyBase gene groups

Members (2):
- Tim13 (Tim13)
- Tim8 (Tim8)

Gene group: Tim8-tim13 complex - tim13 variant (testis) (TIM813-T)
Identifier: FBgg0002016
Parent terms: subgroup of Tim8-tim13 complexes (TIM813)
